FULVESTRANT
Homo sapiens, DGIdb

Targets (23):
- ALK (ALK receptor tyrosine kinase): JAX-CKB
- BDNF (brain derived neurotrophic factor): NCI
- CCNE1 (cyclin E1): CIViC
- CDK6 (cyclin dependent kinase 6): CIViC
- CYP1A2 (cytochrome P450 family 1 subfamily A member 2): NCI
- EML4 (EMAP like 4): JAX-CKB
- EPHX2 (epoxide hydrolase 2): DTC
- ERBB2 (erb-b2 receptor tyrosine kinase 2): CGI, FDA, PharmGKB
- ESR1 (estrogen receptor 1): inhibitor; CGI, CIViC, ChEMBL, DTC, FDA, GuideToPharmacology, OncoKB, PharmGKB, TALC, TEND, TTD, TdgClinicalTrial
- ESR2 (estrogen receptor 2): inhibitor; ChEMBL, DTC, GuideToPharmacology, PharmGKB
- ESRRA (estrogen related receptor alpha): DTC
- FGF2 (fibroblast growth factor 2): NCI
- FGFR2 (fibroblast growth factor receptor 2): CIViC, JAX-CKB
- GPER1 (G protein-coupled estrogen receptor 1): agonist; GuideToPharmacology
- NOS1 (nitric oxide synthase 1): NCI
- PGR (progesterone receptor): FDA, PharmGKB
- PIK3CA (phosphatidylinositol-4,5-bisphosphate 3-kinase catalytic subunit alpha): CIViC, JAX-CKB, OncoKB
- PIK3CG (phosphatidylinositol-4,5-bisphosphate 3-kinase catalytic subunit gamma): NCI
- PTEN (phosphatase and tensin homolog): JAX-CKB
- RB1 (RB transcriptional corepressor 1): JAX-CKB
- TFPI (tissue factor pathway inhibitor): NCI
- TP53 (tumor protein p53): JAX-CKB
- XIAP (X-linked inhibitor of apoptosis): NCI
